Factor XII activation
Homo sapiens, Gene Ontology annotations

Any process that activates Factor XII (Hageman factor). Factor XII is a protein synthesized by the liver that circulates in an inactive form until it encounters collagen or basement membrane or activated platelets (as occurs at the site of endothelial injury). Factor XII then undergoes a conformational change (becoming factor XIIa), exposing an active serine center that can subsequently cleave protein substrates and activate a variety of mediator systems. Factor XII is a participant in the clotting cascade as well as the kinin cascade.

Identifier: GO:0002542
Synonyms: Hageman factor activation
Parent terms: is a regulation of acute inflammatory response; is a positive regulation of protein processing; part of plasma kallikrein-kinin cascade
Regulates: positively regulates activation of plasma proteins involved in acute inflammatory response
Aspect: biological process
Evidence codes: IDA direct assay; TAS traceable author statement

Genes annotated directly (3):
- HPSE (heparanase): involved in, IDA PMID:20634491
- F12 (coagulation factor XII): involved in, IDA PMID:18725990
- KLKB1 (kallikrein B1): involved in, TAS PMID:2510163

Complexes and other annotated entities (1):
- Heparanase complex: involved in, IDA PMID:20634491
